NONMMUG023801
Mus musculus, miEAA, NPInter mature

microRNAs (8):
mmu-miR-1961, mmu-miR-1962, mmu-miR-29b-3p, mmu-miR-29c-3p, mmu-miR-485-5p, mmu-miR-497a-5p, mmu-miR-877-5p, mmu-miR-98-5p
